Organism: Homo sapiens
Source: Rat Genome Database disease ontology annotations
Evidence codes: ISO sequence orthology

Genes annotated directly (2):
- SLC4A1 (solute carrier family 4 member 1 (Diego blood group)): ISO PMID:17804457
- SLC34A1 (solute carrier family 34 member 1): ISO PMID:15355967

Disease: Potassium Deficiency
A condition due to decreased dietary intake of potassium, as in starvation or failure to administer in intravenous solutions, or to gastrointestinal loss in diarrhea, chronic laxative abuse, vomiting, gastric suction, or bowel diversion. Severe potassium deficiency may produce muscular weakness and lead to paralysis and respiratory failure. Muscular malfunction may result in hypoventilation, paralytic ileus, hypotension, muscle twitches, tetany, and rhabomyolysis. Nephropathy from potassium deficit impairs the concentrating mechanism, producing POLYURIA and decreased maximal urinary concentrating ability with secondary POLYDIPSIA. (Merck Manual, 16th ed)
Identifier: DOID:9005267
Synonyms: Potassium Deficiencies
Parent terms: is a nutritional deficiency disease
